Embryo_Heim07_49genes
Homo sapiens, GeneSigDB

Table 1. Genes differentially expressed with RA in RIP140 siRNA treated NT2/D1 cells

Tissue: Embryo
Study organism: Human
Platform: affy_U133Plus2
Source paper: PMID 17880687, Table11

Genes (38):
ADM, CNR1, DMRT1, EMILIN2, EPAS1, FOXD3, HAS3, HLA-DPB1, HOXA5, HOXB13, HOXB5, INHBB, KCNJ4, KCTD12, KIF21B, KLHL7, LNX1, MAP3K5, MCOLN3, MEIS1, NODAL, NR6A1, NRP1, PAPPA, PCDH17,
PPFIBP2, PRKCH, PTGR3, PTPRU, PYCR2, RARB, SUSD3, TBX3, TENT5B, TSHZ1, VSNL1, WNT3, ZNF703
